piRNA metabolic process (GO:0034587)
Danio rerio, FishEnrichr library GO Biological Process GeneRIF Predicted zscore

Set type: genes predicted for the term from their co-expression with genes already linked to it

Genes (38):
foxo4, cdh5, macf1a, pdlim5a, egfra, tll1, asic1a, spred2b, ahr2, scube1, sim1a, mef2cb, draxina, lrp5, twsg1a, zdhhc16a, cap2, adgra2, smad7, avpr1ab, popdc2, il6st, flt1, fgfrl1b, ldb2a,
eng, kdr, heg1, kdrl, pdgfrb, robo4, clcn2b, kank3, tie1, abrab, mul2, popdc1, tgfb1a
